GO term: regulation of DNA repair
Species: Mus musculus
Database: Gene Ontology annotations
Description: Any process that modulates the frequency, rate or extent of DNA repair.
Identifier: GO:0006282
Parent terms: is a regulation of DNA metabolic process; is a regulation of cellular response to stress
Regulates: regulates DNA repair
Child terms with annotated genes: regulation of mismatch repair (4); negative regulation of DNA repair (42); positive regulation of DNA repair (148); regulation of single strand break repair (2); regulation of base-excision repair (4); regulation of double-strand break repair (153); regulation of nucleotide-excision repair (30)
Aspect: biological process
Evidence codes: IBA biological aspect of ancestor; IDA direct assay; IEA electronic annotation; IMP mutant phenotype; ISO sequence orthology; ISS sequence or structural similarity; NAS non-traceable author statement

Genes annotated directly (57):
- Abraxas1 (BRCA1 A complex subunit): involved in, NAS PMID:20656689
- Actl6a (actin-like 6A): involved in, IDA PMID:23979016
- Actr5 (ARP5 actin-related protein 5): involved in, IDA PMID:23979016
- Actr8 (ARP8 actin-related protein 8): involved in, IDA PMID:23979016
- Atxn7 (ataxin 7): involved in, NAS PMID:11406595; NAS PMID:11564863
- Atxn7l3 (ataxin 7-like 3): involved in, NAS PMID:11406595; NAS PMID:11564863
- Babam1 (BRISC and BRCA1 A complex member 1): involved in, NAS PMID:20656689
- Babam2 (BRISC and BRCA1 A complex member 2): involved in, NAS PMID:20656689
- Bard1 (BRCA1 associated RING domain 1): involved in, NAS PMID:20656689
- Bkgd (beta-keto-L-gulonate decarboxylase): involved in, ISS; IEA; ISO
- Brca1 (breast cancer 1, early onset): involved in, NAS PMID:20656689
- Brcc3 (BRCA1/BRCA2-containing complex, subunit 3): involved in, NAS PMID:20656689
- Cdk9 (cyclin dependent kinase 9): involved in, IEA; ISO
- Eny2 (ENY2 transcription and export complex 2 subunit): involved in, NAS PMID:11406595; NAS PMID:11564863
- Ier3 (immediate early response 3): acts upstream of or within, IMP (regulates DNA repair) PMID:20467439
- Ino80 (INO80 complex subunit): involved in, IDA PMID:23979016
- Ino80b (INO80 complex subunit B): involved in, IDA PMID:23979016
- Ino80c (INO80 complex subunit C): involved in, IDA PMID:23979016
- Ino80d (INO80 complex subunit D): involved in, IDA PMID:23979016
- Kat2a (K(lysine) acetyltransferase 2A): involved in, NAS PMID:11406595; NAS PMID:11564863
- Kat2b (K(lysine) acetyltransferase 2B): involved in, NAS PMID:11564863
- Mcrs1 (microspherule protein 1): involved in, IDA PMID:23979016
- Nfrkb (nuclear factor related to kappa B binding protein): involved in, IDA PMID:23979016
- Parg (poly (ADP-ribose) glycohydrolase): involved in, IEA; IBA
- Radx (RPA1 related single stranded DNA binding protein, X-linked): involved in, IBA
- Riox1 (ribosomal oxygenase 1): involved in, IDA PMID:35210392
- Ruvbl1 (RuvB-like AAA ATPase 1): involved in, IDA PMID:23979016
- Ruvbl2 (RuvB-like AAA ATPase 2): involved in, IDA PMID:23979016
- Setd7 (SET domain containing (lysine methyltransferase) 7): involved in, IDA PMID:35210392
- Sf3b3 (splicing factor 3b, subunit 3): involved in, NAS PMID:11564863
- Sf3b5 (splicing factor 3b, subunit 5): involved in, NAS PMID:11564863
- Sgf29 (SAGA complex associated factor 29): involved in, NAS PMID:11564863; IDA PMID:35210392
- Sirt7 (sirtuin 7): involved in, IEA; ISO
- Supt20 (SPT20 SAGA complex component): involved in, NAS PMID:11564863
- Supt7l (SPT7-like, STAGA complex gamma subunit): involved in, NAS PMID:11564863
- Suv39h1 (suppressor of variegation 3-9 1): acts upstream of or within, IMP PMID:23695662
- Tada1 (transcriptional adaptor 1): involved in, NAS PMID:11564863
- Tada2b (transcriptional adaptor 2B): involved in, NAS PMID:11564863
- Tada3 (transcriptional adaptor 3): involved in, NAS PMID:11406595; NAS PMID:11564863
- Taf10 (TATA-box binding protein associated factor 10): involved in, NAS PMID:11406595; NAS PMID:11564863
- Taf12 (TATA-box binding protein associated factor 12): involved in, NAS PMID:11406595; NAS PMID:11564863
- Taf2 (TATA-box binding protein associated factor 2): involved in, NAS PMID:11406595
- Taf4 (TATA-box binding protein associated factor 4): involved in, NAS PMID:11406595
- Taf5 (TATA-box binding protein associated factor 5): involved in, NAS PMID:11406595
- Taf5l (TATA-box binding protein associated factor 5 like): involved in, NAS PMID:11406595; NAS PMID:11564863
- Taf6 (TATA-box binding protein associated factor 6): involved in, NAS PMID:11406595
- Taf6l (TATA-box binding protein associated factor 6 like): involved in, NAS PMID:11564863
- Taf7 (TATA-box binding protein associated factor 7): involved in, NAS PMID:11406595
- Taf9 (TATA-box binding protein associated factor 9): involved in, NAS PMID:11406595; NAS PMID:11564863
- Tfpt (TCF3 (E2A) fusion partner): involved in, IDA PMID:23979016
- Trrap (transformation/transcription domain-associated protein): involved in, NAS PMID:11406595; NAS PMID:11564863
- Uchl5 (ubiquitin carboxyl-terminal esterase L5): involved in, IDA PMID:23979016
- Uimc1 (ubiquitin interaction motif containing 1): involved in, NAS PMID:20656689
- Usp1 (ubiquitin specific peptidase 1): involved in, IEA; ISS; ISO
- Usp22 (ubiquitin specific peptidase 22): involved in, NAS PMID:11406595; NAS PMID:11564863
- Whr1 (winged helix repair factor 1): involved in, IBA
- Yy1 (YY1 transcription factor): involved in, IDA PMID:23979016

Complexes and other annotated entities (5):
- BRCA1-A complex: involved in, NAS PMID:20656689
- INO80 chromatin remodeling complex: involved in, IDA PMID:23979016
- SAGA complex, KAT2A variant: involved in, NAS PMID:11564863
- SAGA complex, KAT2B variant: involved in, NAS PMID:11564863
- TFTC histone acetylation complex: involved in, NAS PMID:11406595

Further genes annotated to more specific terms (180):
Smarcb1, Rnf169, Mrnip, Rad50, Cbx8, Cebpg, Atm, Slf2, Dpf1, Mrgbp, C1qbp, Hdgfl2, Hdac10, Brd7, Rpa2, Fh1, Ccdc117, Actr2, Recql5, Pnp, Ubqln4, Setmar, Terf2ip, Morf4l2, Shld1,
Eya2, Eya4, Fam168a, Helq, Kmt5a, Dpf2, Smarca2, Usp51, Ppp4r3c1, Spire1, Prkcd, Spidr, Meaf6, Cul4a, Smarcc2, Ing3, Pnkp, Axin2, Otub1, Shld2, Arid2, Smarcd1, Nbn, Pot1a, Crebbp,
Cgas, Hsf1, Mbtd1, Npas2, Kmt5b, Rif1, Zcwpw1, Bcl7c, Fignl1, Dmap1, Wdr48, Trim28, Gfi1, Ppp4r2, Rnf126, Ppp4r3a, Twist1, Ube2v2, Egfr, Apbb1, Timeless, Brcc3dc, Ppp4r3c2, Pml, Hmgb1,
Smarce1, Ogg1, Shld3, Rtel1, Rad52, Ppp4c, Ddx11, Klhl15, Rnf8, Csnk2a1, Tigar, Kat5, Blm, Top2b, Morf4l1, Pot1b, Xrcc1, Parp3, Ercc6, Ppp4r3b, Prkcg, Nsd2, Rps3, Pcna, Khdc3,
Fmn2, Atr, Kdm1a, Eya1, Atrip, Actb, Brd8, Ooep, Cyren, Mgmt, Slf1, Ep400, Uchl3, Smarcc1, Fancb, Tex15, Prmt1, Pbrm1, Bcl7b, Arid1a, Hmga2, Skp2, Ep300, Ager, Pias4,
Yeats4, Senp3, Prkdc, Actl6b, Epc2, Dyrk1a, Dek, Smarcd3, Foxm1, Phf10, Setd2, Fus, Mre11a, Vps72, Plk1, Peli1, Mdc1, Epc1, H2ax, Abl1, Eya3, Helb, Smarcd2, Uchl4, Tmem161a,
Bcl7a, Trp53bp1, Rad51ap1, Chek1, Dpf3, Nudt16l1, Aunip, Spire2, Kmt5c, Dhx9, Rnf168, Sirt6, Smarca4, Ube2n, Fbh1, Ercc8, Fgf10, Rad51, Parpbp, Wrap53, Was, Parp1, Mad2l2, Polq, Sirt1,
Kat7, Smchd1, Kdm4d, Zfp365, Firrm
